ZNF410 (zinc finger protein 410)
Homo sapiens, ChEA3 tissue library, innate immunity

Content: genes co-expressed with the factor in samples of this tissue

Co-expressed genes (300):
NAT1 COQ10B RP11-111K18.1 FBXL12 IPPK CDK7 PHF5A AAR2 C8orf76 TSG101 EED PDCD10 RBBP8 MAD2L1BP OSER1 GORAB VMA12 HSPE1-MOB4 PSMA3 NFKBIA MED27 ANAPC10 TRIM26 FMO4 STX11
TINF2 PRXL2C ANXA7 SP100 TNFAIP8 PRKCH RIPK2 RP11-762I7.5 F8 C1orf174 PHF11 CMAHP MGAT2 TAF9 NFE2L2 TMEM50A AFG2B PPP3CC CYREN SMIM3 ABI1 ACOT9 ZDHHC6 PLSCR1 RTCB
FICD INTS12 RABGEF1 PLGRKT TMEM126B PSMA6 SQOR NSUN3 SFR1 HBP1 PTPN1 PSMA5 LPXN MUTYH GTF2B CASP4 ZNF267 TRIM34 DUSP10 ZNF222 CCNC VRK2 IRF2 SNAPIN NFKB1
RECQL ZNF277 B2M DERL1 DDX39A BTN2A1 KATNA1 TIPARP PLK3 TANK CDCA4 MASTL CHCHD2 COPS4 RNF185 PIGV TICAM1 SRP19 RP2 NRBP1 ELK1 MIS12 UBE2D1 BCL10 SNX9
NMI FBXO6 TNFAIP3 WBP4 SOCS3 RP11-343C2.11 ATG4A PTPN2 RP11-500M8.7 ZNFX1 UBE2D3 MICB PSMA1 UBE2L6 NR1H2 CHCHD3 SLC41A2 IRF9 DUSP2 BCL2A1 ETS2 DHX8 RBM7 RP11-320L11.2 SAT1
TGIF1 LITAF BECN1 CASP7 MRPL32 SLC31A2 WDR20 UBASH3A MAP3K8 TRIM25 SLC35B2 LAP3 DYNLT1 UBB RP11-611O2.3 ZNF350 MRPL49 MUL1 ALKBH1 NAMPT DUSP11 SERPINB1 KGD4 SERPINB9 BTG3
WI2-1896O14.1 GLA GNG5 SELENOS ZC3H12A KMO CCNDBP1 DNAJB9 LACTB PLAUR OVCA2 DERA SAMSN1 ABT1 NDEL1 CYLD ERP44 TAP1 AD000671.6 IRAK2 RP1-272E8.1 ELOVL7 PSEN1 ARID5A RIPK1
PPP2R3C UBE2FP1 LRR1 CREM GGTLC5P NINJ1 APOBEC3G CCDC71 TTI2 C3orf38 RNF19B EPSTI1 C6orf47 DDB2 RP11-80H18.3 PLA2G4A ING3 USP15 SLC35B3 SP140L ANKRD49 RAMACL TRBJ1-5 STAT4 PRPF18
ALG5 CTBS CTNNBL1 DENND2D ZNF200 RNF144B ZNF235 ZNF79 PNP TIMM23 CD2 MED4 IFNAR2 WASHC3 DNAJB6 UBLCP1 DDX60L MPC2 DDX60 PTGER2 AK6 IFIH1 NAPA LYSMD2 TBK1
ANXA1 SDHB TICAM2 RNF114 SYTL3 RHBDF2 SH2D1A NSMCE2 METTL4 CGAS APEX2 TDRD7 ATF3 QNG1 SEC23B RP11-174N3.4 ACAD9 SNRPB MRPL13 CH17-472G23.4 ARL8B ELF4 PI4K2B INTS14 SRFBP1
WTAP MRPS22 HUS1 GET3 CREB3 POLR2C MAGOH GSKIP EOLA2 MRPS18A PIM1 RAE1 MED17 IL2RA LCP2 CNOT9 FAS IL4R FRMD8 IL15 TRAF3IP2 ITM2A DYRK3 RHEBL1 HMGB3P32
PDE4B KLF9 IFI44 XBP1 RNF149 NDST2 SOD2 LRRFIP2 ABTB2 IL7 ELL2 CRY2 NFKBIZ ZNF230 STX17 DRAM1 PNPT1 SMTNL1 PPP1R15B PCGF5 CHTF8 CCRL2 ABHD5 RFC2 FKRP
